Organism: Mus musculus
Source: Mouse Genome Informatics, Mammalian Phenotype annotations of single-gene genotypes

Genes whose perturbation gives this phenotype (3):
- Nedd4 (neural precursor cell expressed, developmentally down-regulated 4): Nedd4<Gt(XA209)Byg>/Nedd4<Gt(XA209)Byg> PMID:24080509
- Pdpk1 (3-phosphoinositide dependent protein kinase 1): Pdpk1<tm1.2Mlw>/Pdpk1<tm1.2Mlw> PMID:12110585
- Sox10 (SRY (sex determining region Y)-box 10): Sox10<Dom>/Sox10<+> PMID:20739296

Further genes annotated to more specific terms (38):
- Adamts20 (ADAM metallopeptidase with thrombospondin type 1 motif 20)
- Aldh1a2 (aldehyde dehydrogenase family 1, subfamily A2)
- Arb2a (ARB2 cotranscriptional regulator A)
- Capns1 (calpain, small subunit 1)
- Cfl1 (cofilin 1, non-muscle)
- Chd7 (chromodomain helicase DNA binding protein 7)
- Chrd (chordin)
- Efnb1 (ephrin B1)
- Efnb2 (ephrin B2)
- Erbb2 (erb-b2 receptor tyrosine kinase 2)
- Erbb3 (erb-b2 receptor tyrosine kinase 3)
- Fgf8 (fibroblast growth factor 8)
- Fgfr1 (fibroblast growth factor receptor 1)
- Folr1 (folate receptor alpha)
- Foxi3 (forkhead box I3)
- Gata3 (GATA binding protein 3)
- Gbx2 (gastrulation brain homeobox 2)
- Hif1a (hypoxia inducible factor 1, alpha subunit)
- Hoxa1 (homeobox A1)
- Igsf3 (immunoglobulin superfamily, member 3)
- Jun (Jun proto-oncogene, AP-1 transcription factor subunit)
- Kdm2a (lysine (K)-specific demethylase 2A)
- Kdr (kinase insert domain protein receptor)
- Kit (Kit proto-oncogene receptor tyrosine kinase)
- Med12 (mediator complex subunit 12)
- Nrg1 (neuregulin 1)
- Ovol2 (ovo like zinc finger 2)
- Pax3 (paired box 3)
- Phox2b (paired-like homeobox 2b)
- Pkn2 (protein kinase N2)
- Prtg (protogenin)
- Ret (ret proto-oncogene)
- Ripply3 (ripply transcriptional repressor 3)
- Sema3c (sema domain, immunoglobulin domain (Ig), short basic domain, secreted, (semaphorin) 3C)
- Specc1l (sperm antigen with calponin homology and coiled-coil domains 1-like)
- Tbx1 (T-box 1)
- Tcof1 (treacle ribosome biogenesis factor 1)
- Zeb2 (zinc finger E-box binding homeobox 2)

Phenotype: abnormal neural crest cell physiology
any functional anomaly in the complex process by which multipotent neural crest progenitors acquire migratory and invasive properties, emigrate from the dorsal aspect of the neural tube, migrate along distinct pathways, and differentiate into diverse cell types
Identifier: MP:0012745
Synonyms: abnormal NCC physiology
Parent terms: is a abnormal cell physiology; is a abnormal embryonic tissue physiology
Child terms with annotated genes: abnormal neural crest cell migration (34); abnormal neural crest cell proliferation (3); abnormal neural crest cell apoptosis (9); abnormal neural crest cell delamination (4); abnormal melanoblast physiology (3)
